cortical dysplasia, complex, with other brain malformations 11
Homo sapiens, GenCC gene-disease validity submissions

Identifier: MONDO:0859332

Genes (1):
- KIF26A (kinesin family member 26A): limited (autosomal recessive, Ambry Genetics); strong (autosomal recessive, Ambry Genetics); strong (autosomal recessive, Labcorp Genetics (formerly Invitae)) PMID:36228617 PMID:36564622; moderate (autosomal recessive, Baylor College of Medicine Research Center) PMID:34582790 PMID:36228617; 1 more
